ENPP6 (Homo sapiens): relations recorded in MSigDB transcription factor motif sets

ENPP6 has its expression controlled by FOXO4; HNF4A; IRF1; MAX; MYC; MYCN; ZEB1.